Organism: Homo sapiens
Source: CellMarker 2.0
Tissue: Undefined
Condition: Nasopharyngeal Cancer

Marker genes (3):
- CD44 (CD44 molecule (IN blood group)): experiment (PMID 21376257)
- PROM1 (prominin 1): reported as CD133; experiment (PMID 17334305, 23604326)
- CD24 (CD24 molecule): experiment (PMID 24955581); review (PMID 27866420)

Cell type: Cancer stem cell, Undefined, Nasopharyngeal Cancer
Papers: CD133, one of the markers of cancer stem cells in Hep-2 cell line. The Laryngoscope 2007 (PMID 17334305) | Identification of cancer stem-like CD44+ cells in human nasopharyngeal carcinoma cell line. Archives of medical research 2011 (PMID 21376257) | Biological characteristics of CD133(+) cells in nasopharyngeal carcinoma. Oncology reports 2013 (PMID 23604326) | Identification of CD24 as a cancer stem cell marker in human nasopharyngeal carcinoma. PloS one 2014 (PMID 24955581) | Cancer stem cell-targeted therapeutics and delivery strategies. Expert opinion on drug delivery 2016 (PMID 27866420)
